Organism: Homo sapiens
Source: Enrichr library ARCHS4 TFs Coexp
Set type: genes whose expression correlates most with the named gene across public RNA-seq samples
Resource: http://amp.pharm.mssm.edu/archs4

Genes (299):
AC012314.1, AC012314.2, AC012314.3, AC012314.4, AC012314.5, AC012314.6, AC068533.7, ADISSP, ADRM1, AGTRAP, AIMP2, ANAPC11, ANP32B, AP2S1, APEX1, APRT, ARL6IP4, ATP5IF1, ATP5MC1, ATP5MC2, ATP5MF, ATP5PO, AURKAIP1, BABAM1, BACC1,
BANF1, BCL2L12, BOLA2B, BOLA3, BUD31, C11orf98, C19orf53, CASP6, CFL1, CHCHD1, CHCHD2, CHPF2, CKS1B, COA4, COMT, COPE, COX4I1, COX5A, COX5B, COX6B1, COX8A, CSNK2B, CTD-2200P10.1, CUTA, CYC1,
DCTPP1, DDT, DDX56, DHRS4, DMAC1, DRAP1, DUSP23, ECI1, EDF1, EEF1D, EEF2KMT, EIF3G, EIF3K, EIF4EBP1, EIF4EBP3, EIF6, ELOB, ERCC1, EXOSC5, FAM174C, FAM86EP, FARSA, FAU, FDX2, GADD45GIP1,
GET3, GHDC, GNG5, GPX4, HARS2, HAUS7, HINT1, HMBS, HOMER3, HSD17B10, HTRA2, ITPA, LAMTOR1, LAMTOR2, LAMTOR4, LSM2, LSM4, LSM7, LYPLA2, MAGOH, MAPKAPK3, MEA1, METTL26, MIF, MPG,
MRPL11, MRPL12, MRPL14, MRPL17, MRPL20, MRPL21, MRPL27, MRPL28, MRPL33, MRPL36, MRPL37, MRPL4, MRPL41, MRPL51, MRPL52, MRPL53, MRPS12, MRPS15, MRPS2, MRPS24, MRPS34, MTFP1, MTX1, MVB12A, MZT2B,
NAA38, NAXE, NCLN, NDUFA1, NDUFA11, NDUFA13, NDUFA2, NDUFAF8, NDUFB10, NDUFB11, NDUFB2, NDUFB8, NDUFS5, NDUFS6, NDUFS8, NEDD8, NHP2, NME1, NME2, NME4, NMRAL1, NOL7, NOP10, NOP16, NPM3,
NR2C2AP, NTHL1, NUDT1, NUDT8, PCLAF, PDCD2, PDCD2L, PEX14, PFDN2, PFN1, PHB1, PHPT1, PMF1, POLD2, POLR2E, POLR2F, POLR2G, POLR2I, POLR2L, PPIA, PPP1CA, PPP1R35, PPP4C, PRDX6, PRELID1,
PSMA7, PSMB10, PSMB6, PSMB7, PSMC3, PSMC5, PSMD4, PSMD8, PTRHD1, RANGRF, RBIS, RBM42, RNASEH2A, RNF181, ROMO1, RP11-130L8.3, RP11-236F9.2, RP11-377K22.2, RPA3, RPL10, RPL10A, RPL11, RPL13A, RPL15, RPL18,
RPL18A, RPL26, RPL26L1, RPL27, RPL27A, RPL29, RPL30, RPL32, RPL34, RPL35, RPL35A, RPL37, RPL37A, RPL41, RPL8, RPLP0, RPLP1, RPLP2, RPS10, RPS11, RPS14, RPS15, RPS18, RPS19, RPS19BP1,
RPS2, RPS20, RPS23, RPS25, RPS27A, RPS28, RPS3, RPS6, RPS7, RPS8, RPS9, RPSA, RTRAF, SCAND1, SELENOH, SERF2, SF3B5, SHARPIN, SIVA1, SLC25A6, SLC35H1, SLIRP, SMIM26, SNAPC2, SNRNP25,
SNRPB, SNRPC, SNRPD2, SNRPD3, SNRPF, SNRPG, SNU13, SSBP1, SSNA1, STK32C, STOML2, STRA13, STX10, SUPT4H1, TALDO1, THAP7, TIMM10, TIMM13, TIMM17B, TIMM8B, TMA7, TMEM147, TMEM161A, TMEM256, TMEM258,
TOMM5, TOMM6, TOP1MT, TRAPPC2L, TRAPPC6A, TRBV4-1, TRIP6, TRMT112, TXNDC17, UBA52, UBL5, UBL7, UFD1, UQCR10, UQCR11, UQCRH, UQCRQ, UXT, VAMP8, WDR18, WDR83OS, ZDHHC12, ZNF593, ZNRD2

Set: RFXANK human tf ARCHS4 coexpression
